Organism: Sus scrofa
Source: Gene Ontology annotations
Aspect: molecular function
Evidence codes: IBA biological aspect of ancestor; IEA electronic annotation

Genes annotated directly (4):
- SLC25A15 (solute carrier family 25 member 15): enables, IEA
- SLC66A1 (solute carrier family 66 member 1): enables, IBA; IEA
- SLC7A2 (solute carrier family 7 member 2): enables, IBA
- TMEM44 (transmembrane protein 44): enables, IBA

GO term: L-lysine transmembrane transporter activity
Enables the transfer of L-lysine from one side of a membrane to the other. L-lysine is 2,6-diaminohexanoic acid.
Identifier: GO:0015189
Parent terms: is a basic amino acid transmembrane transporter activity; is a L-amino acid transmembrane transporter activity
